Organism: Homo sapiens
Source: Harmonizome dataset GeneRIF Biological Term Annotations
Set type: biological term
Association: gene-biological term associations from literature-supported statements describing functions of genes
Measurement: association by literature curation

Genes (121):
HMGB1, CCND1, ACHE, HMGCR, CTLA4, LEP, PANX2, PTK2, FOS, IFNL3, CST3, MMP9, PRNP, CSF2, HSPA1B, CFTR, HMGA2, LRP5, TG, EDN1, NAB1, NR5A2, RPS6KB1, VPS45, TFF3,
CYP2C19, NUDT1, TSPY1, EPHB4, KLK3, RAD51, BRCA1, GSTT1, TPH1, FGF23, ATM, HSP90AA1, TNF, MAN2C1, CAPN1, SNCA, H1-2, DRD4, HSPA1A, AURKA, IL4, HTT, GAD2, NPHS2, ZAR1,
TWNK, TCF7L2, CEBPA, AMH, SERPINB9, RBSN, GFAP, VEGFA, CD34, PRKCD, MTOR, BCL2L11, NOS3, PBX3, IL10, DVL3, CCKBR, DTL, FKBP5, HLA-DRB1, PDCD4, TPH2, PAX5, CYP19A1, CYP17A1,
VCAM1, CCL5, SLC6A4, XRCC1, FOXP3, KIF6, GAP43, H1-4, ITGB1, IFNG, TP53, PLVAP, ACE, ITGA5, OPN4, IGF1, REV1, RAD18, TGFB1, ADIPOQ, ACTB, TERT, GOLM1, GABBR1, C4B,
BDNF, GSTP1, DICER1, CTSD, GCG, TFF1, SLC6A3, ACTN3, CXCR4, NR3C1, MYO6, TNFRSF1A, SIRT1, GSTM1, TACSTD2, NUP214, AFP, ALAS1, ATP1A1, CAPN2, PRSS1

Gene list: post
